ZNF296 (zinc finger protein 296)
Homo sapiens, ChEA3 tissue library, breast

Content: genes co-expressed with the factor in samples of this tissue

Co-expressed genes (300):
MRPL41, FOXO6, NELFA, NUBP1, NOC4L, TACR3, SAMD10, PPDPF, CBX4, RBM38, BIN1, GOLM2P1, BCL2L11, CABLES2, MTMR14, UBE2O, ZNF343, SLC29A3, RP11-697E2.12, RP11-395M19.1, ZNF256, SPATA2, PPIAP19, FRAT1, HSPBP1,
ZNF784, LHX3, ADRM1, DDX41, CCDC97, ST13P5, C6orf136, FOXD4L4, RP11-471B18.1, STK11IP, RP13-75G22.1, FHIP1B, SPNS2, ZNF707, TMUB1, ALOX12B, AC130360.7, KRT18P2, PANX3, TEX29, FCHSD1, BORCS8-MEF2B, IDI2, GSTM4, PIGZ,
PAXX, NRBF2P4, WEE2, PAM16, KIAA1755, BICDL1, AC007327.6, DCXR, RP11-72M10.8, RP11-57A19.4, ARID3B, TRAF2, RNF166, DYNLT4, NPAS1, FBXO31, KRT8P13, RP11-347C12.8, RPSAP17, GFY, FEN1P1, CUL1P1, SIRT6, SLC41A1, SLC9A3P1,
METRNL, OR9I2P, ZNF467, CTC-431G16.3, HMGB3P19, RP11-810P12.1, IGLV3-13, RADIL, WBP1LP10, RP11-163E9.2, OR7E1P, MTCO3P41, RP11-435I10.6, OR4F1P, LMAN1L, DNM1P49, AC009500.2, RP11-335E14.1, RP11-260N14.1, AC114755.4, FDPSP4, RP11-350G8.4, RP11-431K24.2, CLK4, RP11-467J12.2,
RP11-451O13.1, YWHABP1, SUB1P2, ALG1L13P, RP13-34L8.7, AC012362.3, SIGLEC18P, AP000436.4, CD5, FCF1P1, AP000654.5, DPM2, RP11-2L13.1, OR10A2, CSPG4P5, RP11-241I20.1, IFNNP, AC138647.1, OR52P2P, RP11-126F18.2, HNRNPA1P17, TUBB2B, HIPK4, SNRPGP3, RP11-121C6.4,
TRBV22-1, PRKCD, RP11-645C24.4, NUTM2F, RP5-965K10.3, OR7E15P, RPL31P47, ATP5MFP6, PAFAH1B3, KLF17P2, DDX18P6, CCDC197, TEDC1, RPS7P10, REEP4, CTD-2197M16.1, TBC1D3P1, WFDC13, PUSL1, GTF3C5, HLA-DPA3, RGP1, CTD-2576D5.2, CTD-2062A1.2, HNRNPCP4,
RPL23AP6, RPL22P19, CTC-571O20.1, MRPS2, RP11-146P2.1, BCAT2, MTATP6P21, RPL31P58, EIF5AP3, EEIG1, RPL21P112, GSC, TOMM40, SPATA31G1, TRIM50, KCNJ9, AL022344.2, OGFOD3, NWD1, RHBDD2, PCNAP1, CORO2A, HSD11B2, CAVIN4, CEACAMP11,
PGA4, AC005281.1, MARK2P13, CLPTM1, FAR1P1, RASSF5, RELL1, RPL7L1P3, FAM86B3P, RP11-864I4.1, RP11-353J17.3, RP11-673E1.3, MTCO3P35, CYP4A26P, AC013442.1, CHCHD4P3, TUT1, RPL26P34, LL22NC03-84E4.13, RYR1, ECH1, RP1-179N16.3, CTB-60B18.10, HNRNPCL3, SPATA24,
RP11-7F17.1, RP11-547L9.1, RP3-384D21.2, NANOGNB, AC016831.3, YDJC, ALDOA, AC017079.4, ZBTB45, ZNF446, MED10, DUSP5P2, IGHVII-26-2, RGS19, NOS2P1, OR2L3, ANKRD13D, SLX1A, ICOS, DUX4L7, KCNQ2, SERPINB9, ACD, ATG9A, RP11-560L11.1,
CTD-2576D5.3, RPS6P23, ZNF815P, RPL13P6, RP11-1035H13.3, IGLV3-26, TIMM21, FTLP5, PGA3, NOD2, USP17L27, USP17L28, USP17L29, USP17L30, CHCHD2P5, RP11-19P22.6, AL353898.1, CYP3A51P, RPL4P1, MTATP6P22, TAF4, NR1D1, CYP4F24P, RPL29P30, RP11-16O13.1,
PHOSPHO1, PPP1R37, RP11-347J14.4, NDOR1, SCP2D1, RP5-1053E7.3, FAM117A, SIVA1, TP53INP2, NFYC, ENO1P2, ENPP7P13, COMTD1, OR5D16, PIAS4, ZNHIT2, RND2, RP11-666O2.1, TMCO6, QRSL1P3, ZNF74, RAB3A, CNOT4P1, BCOR, ZNF581,
PPP4C, MCRIP2, NDUFS3, HTR1D, MIOXP1, CTD-2007F2.1, KPTN, RP11-822E23.4, HAPLN4, RP1-209B5.2, CHRND, PHF1, DUX4L20, DUX4L22, DUX4L23, DUX4L24, MTND5P25, RP11-407N8.4, RPS2P2, CST11, EDRF1, SHKBP1, TACO1, MTCO3P45, AL662852.1
